Organism: Danio rerio
Source: Alliance of Genome Resources disease annotations
Evidence codes: IEA electronic annotation

Associated genes (1):
- fadd (Fas associated via death domain): implicated via orthology, IEA based on FADD (Hsa)

Disease: immunodeficiency 90
A primary immunodeficiency disease that is characterized by infancy or early childhood with recurrent fevers and bacterial or viral infections associated with central nervous system symptoms, including irritability, drowsiness, variable seizures, and white matter abnormalities on brain imaging and that has material basis in homozygous or compound heterozygous mutation in the FADD gene on chromosome 11q13.
Identifier: DOID:0061060
Synonyms: FADD deficiency; FADD-RELATED CONDITION; FADD-RELATED IMMUNODEFICIENCY; IMD90; immunodeficiency 90 with encephalopathy, functional hyposplenia, and hepatic dysfunction; INFECTIONS, RECURRENT, ASSOCIATED WITH ENCEPHALOPATHY, HEPATIC DYSFUNCTION, AND CARDIOVASCULAR MALFORMATIONS
Parent terms: is a autosomal recessive disease; is a liver disease; is a primary immunodeficiency disease; is a Cardiovascular Abnormalities; is a brain disease
